# hypogonadotropic hypogonadism 12 with or without anosmia

Organism: Rattus norvegicus
Source: Alliance of Genome Resources disease annotations
Evidence codes: IEA electronic annotation

A hypogonadotropic hypogonadism that has material basis in homozygous mutation in the GNRH1 gene on chromosome 8p21.

Associated genes (1):
- Gnrh1 (gonadotropin releasing hormone 1): implicated via orthology, IEA based on GNRH1 (Hsa), Gnrh1 (Mmu)

Identifier: DOID:0090072
Synonyms: familial hypogonadotrophic eunuchoidism; familial idiopathic gonadotropin deficiency; familial idiopathic gonadotrpin deficiency; FIGD; HH12; ISOLATED GNRH DEFICIENCY
Parent terms: is a autosomal recessive disease; is a hypogonadotropic hypogonadism; is a eunuchism
